Compound: BUCINDOLOL
Species: Homo sapiens
Database: Probes & Drugs

Targets (6):
- ADRB2 (adrenoceptor beta 2): modulator, antagonist; drug target
- MEN1 (menin 1): biochemical pActivity 6.45
- CYP2D6 (cytochrome P450 family 2 subfamily D member 6 (gene/pseudogene)): biochemical pActivity 7.3
- SLC22A1 (solute carrier family 22 member 1): cellular pActivity 4.57
- KMT2A (lysine methyltransferase 2A): biochemical pActivity 6.45
- ADRB1 (adrenoceptor beta 1): modulator, antagonist; biochemical pActivity 9.3; drug target
